# Tgif2 (TGFB-induced factor homeobox 2)

Organism: Mus musculus
Source: RegNetwork

Targets (2):
- Tgif1 (TGFB-induced factor homeobox 1)
- Smad4 (SMAD family member 4)
